Organism: Macaca mulatta
Source: Gene Ontology annotations
Aspect: biological process
Evidence codes: IEA electronic annotation

Genes annotated directly (3):
- MUL1 (mitochondrial E3 ubiquitin protein ligase 1): involved in, IEA
- OAS3 (2'-5'-oligoadenylate synthetase 3): involved in, IEA
- ARG2 (arginase 2): involved in, IEA

GO term: negative regulation of chemokine (C-C motif) ligand 5 production
Any process that stops, prevents, or reduces the frequency, rate, or extent of production of chemokine (C-C motif) ligand 5.
Identifier: GO:0071650
Synonyms: negative regulation of CCL5 production; negative regulation of RANTES production; negative regulation of Regulated upon Activation, Normal T-cell Expressed, and Secreted production
Parent terms: is a negative regulation of chemokine production; is a regulation of chemokine (C-C motif) ligand 5 production
Regulates: negatively regulates chemokine (C-C motif) ligand 5 production
